Organism: Homo sapiens
Source: miEAA, miRTarBase mature

microRNAs (1):
- hsa-miR-30a-5p

microRNA set: ME3
